Organism: Mus musculus
Source: miEAA, GO Annotations indirect mature

microRNAs (70):
- mmu-miR-101a-3p
- mmu-miR-124-3p
- mmu-miR-128-3p
- mmu-miR-136-5p
- mmu-miR-15a-5p
- mmu-miR-17-5p
- mmu-miR-19b-3p
- mmu-miR-210-3p
- mmu-miR-216a-5p
- mmu-miR-216b-5p
- mmu-miR-223-3p
- mmu-miR-24-3p
- mmu-miR-27a-3p
- mmu-miR-27b-3p
- mmu-miR-297b-3p
- mmu-miR-297c-3p
- mmu-miR-301b-3p
- mmu-miR-3093-5p
- mmu-miR-30b-5p
- mmu-miR-3101-5p
- mmu-miR-3102-3p
- mmu-miR-329-3p
- mmu-miR-339-5p
- mmu-miR-340-5p
- mmu-miR-344b-3p
- mmu-miR-3473c
- mmu-miR-34b-5p
- mmu-miR-3572-3p
- mmu-miR-362-3p
- mmu-miR-381-3p
- mmu-miR-465a-5p
- mmu-miR-465b-5p
- mmu-miR-465c-5p
- mmu-miR-466a-3p
- mmu-miR-466d-3p
- mmu-miR-466d-5p
- mmu-miR-466e-3p
- mmu-miR-466f-3p
- mmu-miR-466g
- mmu-miR-466h-5p
- mmu-miR-466i-3p
- mmu-miR-466i-5p
- mmu-miR-466j
- mmu-miR-466k
- mmu-miR-466l-5p
- mmu-miR-466m-5p
- mmu-miR-466n-3p
- mmu-miR-466n-5p
- mmu-miR-466q
- mmu-miR-467b-3p
- mmu-miR-467c-3p
- mmu-miR-467d-3p
- mmu-miR-467e-3p
- mmu-miR-467f
- mmu-miR-467g
- mmu-miR-494-3p
- mmu-miR-5101
- mmu-miR-539-3p
- mmu-miR-568
- mmu-miR-669c-3p
- mmu-miR-669f-3p
- mmu-miR-669m-5p
- mmu-miR-7013-3p
- mmu-miR-7217-5p
- mmu-miR-741-3p
- mmu-miR-742-3p
- mmu-miR-760-5p
- mmu-miR-7b-5p
- mmu-miR-875-3p
- mmu-miR-9-5p

microRNA set: sensory organ development (GO:0007423)
